Organism: Homo sapiens
Source: ChEA3 tissue library, ovary
Content: genes co-expressed with the factor in samples of this tissue

Co-expressed genes (300):
RP11-195C7.2 AC097463.1 RPS20P5 HNRNPA1P59 OR1D3P TEKT4 OR8B8 RP11-46P12.1 AGGF1P5 YWHAZP2 CSNK1A1L SAPCD2P2 AC097533.1 HLA-DPA3 EIF2S3B PARP1P1 FBXO43 CTC-421K24.1 UNK NUDT6 ASNSP6 RP4-799P18.5 POC1B-GALNT4 RP11-65B23.3 RP11-632K21.7
RP11-428F18.2 RP11-366M4.14 TMEM132C KYNUP2 PHETA2 DNAJB8 CNGA3 ATP1B2 RPL10P5 ERP29P1 RP11-1012A1.7 RP11-115M14.1 FAF2 TRAV1-2 TFDP3 POLR1B HMGB1P38 PAGE4 MARK2P4 VPS53 AC011515.2 CTD-2345M20.2 PRB4 PES1 CICP23
ASS1P7 PIP5K1C CDC37P1 TPRX1 RNF2 RP11-472E5.3 YEATS2 ODCP AP2A1 L34079.2 VDAC1P11 LARS2 APBB3 OR8G7P OR2T35 ZNF850 CDH5 ADIPOR1P1 COA8 RP11-325K19.2 RBM22P12 CTSLP2 FER1L4 GAPDHP76 MROH7-TTC4
ZNF14 LETMD1 CASP9 SLC68A1 RPEL1 RP11-815I22.1 TRIM39-RPP21 SPRN OR7E5P ACSF2 EDNRA NEDD8-MDP1 KIF1A OR5BC1P RP11-290H9.2 NPL MRPL22P1 CTB-179I1.1 GATB IGHV3-20 RUMY1 LIMK2 OR8B10P RP11-641C17.2 GAPDHP61
ZNF200 TM2D3 KATNIP RP11-696L21.2 RP1-152L7.8 POLR2J2 CTD-2518G19.1 SNX18P12 TMEM167B ZNF470 SMKR1 MTND4P32 CDH19 CLDN19 HCN3 ZFAND2B ZDHHC13 RP5-1057J7.1 ST13P18 RPL23AP23 DHX35 ZNF486 GFOD1 OR5AW1P RP1-136J15.5
ZDHHC16 RAB42P1 LINS1 DROSHA C9orf50 CBLN3 GIMAP1 RP11-19G24.2 COG1 MUC21 KIAA0319 ATG16L1 RP5-1050K3.3 ALMS1 TRAF3 EEF1DP4 MTND2P26 ANKS6 IGHV2OR16-5 LCOR CTD-2319I12.10 RP1-130L23.1 R3HDM2P1 LRP8 RPL23P10
COX11P1 BCR ZNF346 ONECUT1 CTD-3131K8.1 TNFSF12 CUL7 HPS1 BX004987.1 GGTLC4P NFIX USP11 RPL29P7 NRSN2 RP11-165N19.2 GOLGA2P11 KLF2P1 DPP10 IFITM5 ATG7 RP11-439L8.2 MKI67P1 EXOC6 SEMA6C RMND5A
CEBPB RPS23P6 SETMAR PDP2 RP1-154J13.3 PODN PLEKHM1 PHYHD1 OR7E12P NAV1 RP11-1394O16.1 FAXC HBE1 MTND1P6 RP11-640N20.8 RP11-1094M14.8 RAB5CP2 SNRNP35 MEIS1 CDK11A NT5C1B-RDH14 PPP4R1 SPATA20 FOXJ3 ZNF511-PRAP1
SIRT5 RP3-388M5.8 PRKG1 OTUD7B RP11-433A19.2 POTEF CYFIP2 PSMG3 ZBTB7A AC069213.4 DYRK1A CPSF1 CAMK2D GCH1 DDX20 SEC61A2 RP11-71B7.1 TRAV19 CARD11 POGZ ARID3A RBM47 SCGB1C2 AC010412.1 AC022405.1
RPL29P30 SEMA3F CNKSR1 FAM169BP SPEF1 ZNF112 OR2A42 DHRS12 FAR2P1 GCC2 MYO18A ZNF660 NDUFAF4P3 CEP112 RPL18P11 RSRC2 PNMA6B POLR3F RP11-1281K21.3 RP11-182I10.1 RP11-697N18.3 CDC16 SIGLEC20P RP11-494K3.2 BEST1
SPATS2 EEF1A1P9 RCOR3 TBC1D3I SPATA6 ATG9A BICDL1 CLSTN2 C1orf159 DCAF1 CSNK2B WHAMM MSANTD1 CTTNBP2NL ABO OBSCN-AS1 RP3-393P12.1 HYKK SFXN2 RAB5CP1 PCBP4 CBX1P1 KDM2A APOL6 SERPINA9
ANKFY1 TFAP4 SNAPC4 NPM1P25 AL023875.1 KRT8P11 SHANK1 SLITRK3 IQCH TMEM8B STK11IP RP11-200A13.2 RP11-204C16.4 RP11-756P10.3 UBR4 ARL4C RP11-110J1.2 PAAF1 AUTS2 RPL29P2 VPS41 TOX3 KCTD1 SBNO2 HNRNPA1P14

Transcription factor: OTX1 (orthodenticle homeobox 1)
